NONMMUG006625
Mus musculus, miEAA, NPInter precursor

microRNAs (3):
- mmu-mir-23a
- mmu-mir-23b
- mmu-mir-302a
